# IkappaB kinase activity

Organism: Xenopus laevis
Source: Gene Ontology annotations
Aspect: molecular function
Evidence codes: IEA electronic annotation

Catalysis of the reaction: ATP + IkappaB protein = ADP + IkappaB phosphoprotein.

Genes annotated directly (2):
- chuk.S (component of inhibitor of nuclear factor kappa B kinase complex S homeolog): enables, IEA
- ikbkb.L (inhibitor of kappa light polypeptide gene enhancer in B-cells, kinase beta L homeolog): enables, IEA

Identifier: GO:0008384
Parent terms: is a protein serine/threonine kinase activity
